microRNA set: positive regulation of cell maturation (GO:1903431)
Species: Homo sapiens
Database: miEAA, GO Annotations indirect mature

microRNAs (32):
hsa-miR-7977, hsa-miR-30c-1-3p, hsa-miR-4768-5p, hsa-miR-887-5p, hsa-miR-6883-5p, hsa-miR-6086, hsa-miR-4746-3p, hsa-miR-30b-3p, hsa-miR-4537, hsa-miR-3689a-3p, hsa-miR-4728-5p, hsa-miR-6780a-5p, hsa-miR-3689b-3p, hsa-miR-6779-5p, hsa-miR-1273h-5p, hsa-miR-6499-3p, hsa-miR-6799-5p, hsa-miR-6833-3p, hsa-miR-3689c, hsa-miR-30c-2-3p, hsa-miR-24-3p, hsa-miR-3614-5p, hsa-miR-6785-5p, hsa-miR-6809-3p, hsa-miR-149-3p,
hsa-miR-6788-5p, hsa-miR-5693, hsa-miR-383-3p, hsa-miR-4777-3p, hsa-miR-377-5p, hsa-miR-4284, hsa-miR-7106-5p
